negative regulation of insulin-like growth factor receptor signaling pathway
Mus musculus, Gene Ontology annotations

Any process that stops, prevents, or reduces the frequency, rate or extent of insulin-like growth factor receptor signaling.

Identifier: GO:0043569
Synonyms: down regulation of insulin-like growth factor receptor signaling pathway; down-regulation of insulin-like growth factor receptor signaling pathway; downregulation of insulin-like growth factor receptor signaling pathway; negative regulation of IGF receptor signaling pathway; negative regulation of IGF receptor signalling pathway; negative regulation of insulin-like growth factor receptor signalling pathway
Parent terms: is a negative regulation of signal transduction; is a regulation of insulin-like growth factor receptor signaling pathway
Regulates: negatively regulates insulin-like growth factor receptor signaling pathway
Aspect: biological process
Evidence codes: IBA biological aspect of ancestor; IDA direct assay; IEA electronic annotation; IGI genetic interaction; IMP mutant phenotype; ISO sequence orthology

Genes annotated directly (9):
- Atxn7 (ataxin 7): acts upstream of or within, IMP (negatively regulates insulin-like growth factor receptor signaling pathway) PMID:18216249
- Nkx3-1 (NK3 homeobox 1): acts upstream of or within, IDA PMID:19258508
- Igfbp5 (insulin-like growth factor binding protein 5): acts upstream of or within, IMP (negatively regulates insulin-like growth factor receptor signaling pathway) PMID:16024235 | involved in, IEA; ISO
- Cilp (cartilage intermediate layer protein, nucleotide pyrophosphohydrolase): involved in, IBA; ISO
- Bmp2 (bone morphogenetic protein 2): involved in, IEA; ISO
- Trim72 (tripartite motif-containing 72): acts upstream of or within, IGI with Igf1 PMID:23965929
- Bmp5 (bone morphogenetic protein 5): involved in, IEA; ISO
- Atxn1 (ataxin 1): acts upstream of or within, IMP (negatively regulates insulin-like growth factor receptor signaling pathway) PMID:18216249
- Inppl1 (inositol polyphosphate phosphatase-like 1): involved in, IBA; ISO
